Organism: Homo sapiens
Source: miEAA, miRWalk GO mature

microRNAs (7):
- hsa-let-7b-5p
- hsa-miR-155-5p
- hsa-miR-196a-5p
- hsa-miR-197-3p
- hsa-miR-204-5p
- hsa-miR-20a-5p
- hsa-miR-93-3p

microRNA set: GO0001561 fatty acid alpha oxidation
